Organism: Canis lupus familiaris
Source: Gene Ontology annotations
Aspect: biological process
Evidence codes: IEA electronic annotation

Genes annotated directly (1):
- NEDD4 (NEDD4 E3 ubiquitin protein ligase): involved in, IEA

GO term: formation of structure involved in a symbiotic process
The progression of an organism from an initial condition to a later condition, occurring when the organism is in a symbiotic interaction.
Identifier: GO:0044111
Parent terms: is a biological process involved in interspecies interaction between organisms
